Organism: Homo sapiens
Source: Human Phenotype Ontology gene annotations

Genes with this phenotype in their diseases (1):
- ADA2 (adenosine deaminase 2): Sneddon syndrome (ORPHA:820, occasional)

Phenotype: Internuclear ophthalmoplegia
An abnormality of conjugate lateral gaze in which the affected eye shows impairment of adduction. The pathognomonic clinical sign of internuclear ophthalmoplegia is an impaired adduction while testing horizontal saccades on the side of the lesion in the ipsilateral medial longitudinal fascicule.
Identifier: HP:0030773
Parent terms: is a Ophthalmoplegia
